# PMC7772531-mmc1.xlsx-DOWN LGG - UP ACBRI371-Morphine Addiction

Organism: Homo sapiens
Source: Enrichr library Rummagene signatures
Set type: gene sets mined from supplementary tables of open-access papers
Resource: https://rummagene.com/

Labelled up (21):
- KCNJ9 (potassium inwardly rectifying channel subfamily J member 9)
- GRK5 (G protein-coupled receptor kinase 5)
- PDE4D (phosphodiesterase 4D)
- GABRB2 (gamma-aminobutyric acid type A receptor subunit beta2)
- GABRA4 (gamma-aminobutyric acid type A receptor subunit alpha4)
- ADCY2 (adenylate cyclase 2)
- ADCY8 (adenylate cyclase 8)
- CACNA1B (calcium voltage-gated channel subunit alpha1 B)
- GABRB1 (gamma-aminobutyric acid type A receptor subunit beta1)
- GABRA2 (gamma-aminobutyric acid type A receptor subunit alpha2)
- GABRG2 (gamma-aminobutyric acid type A receptor subunit gamma2)
- PDE4B (phosphodiesterase 4B)
- GNG3 (G protein subunit gamma 3)
- ADORA1 (adenosine A1 receptor)
- PDE10A (phosphodiesterase 10A)
- GABRA1 (gamma-aminobutyric acid type A receptor subunit alpha1)
- PDE3A (phosphodiesterase 3A)
- GABRG1 (gamma-aminobutyric acid type A receptor subunit gamma1)
- GNG2 (G protein subunit gamma 2)
- GABRA5 (gamma-aminobutyric acid type A receptor subunit alpha5)
- PRKCB (protein kinase C beta)

Study: PMC7772531
